Organism: Canis lupus familiaris
Source: Gene Ontology annotations
Aspect: cellular component
Further genes annotated only to more specific terms: 4905
Evidence codes: IBA biological aspect of ancestor; IEA electronic annotation; ISS sequence or structural similarity

Genes annotated directly (7):
- CLU (clusterin): colocalizes with, IEA
- CTNNB1 (catenin beta 1): located in, IEA; ISS
- ITGB1BP1 (integrin subunit beta 1 binding protein 1): is active in, IBA | located in, IEA
- NME2 (non-metastatic cells 2, protein (NM23B) expressed in): located in, ISS
- SMPD2 (sphingomyelin phosphodiesterase 2): is active in, IBA
- SNORC (secondary ossification center associated regulator of chondrocyte maturation): is active in, IBA | located in, IEA
- THSD1 (thrombospondin type 1 domain containing 1): is active in, IBA | located in, IEA

Genes annotated directly: located in, IEA (92):
- A0A5F4BYG2
- A0A8I3P5T9
- A0A8I3P8D5
- A0A8I3PA43
- A0A8I3PAT1
- A0A8I3PEJ6
- A0A8I3PJU2
- A0A8I3PQG9
- A0A8I3PQI2
- A0A8I3PT34
- A0A8I3PV73
- A0A8I3PVD6
- A0A8I3PWU2
- A0A8I3PZJ6
- A0A8I3PZK4
- A0A8I3PZP2
- A0A8I3Q0R2
- A0A8I3Q1A0
- A0A8I3Q1P0
- A0A8I3Q2A2
- A0A8I3Q2U3
- A0A8I3Q3I3
- A0A8I3Q3V1
- A0A8I3Q3W5
- A0A8I3Q448
- A0A8I3Q4J6
- A0A8I3Q548
- A0A8I3Q7D6
- A0A8I3Q7H4
- A0A8I3QLC2
- A0A8I3QLE3
- A0A8I3S2F7
- A0A8I3S2T4
- A0A8I3S6P2
- A0A8I3S747
- A0A8I3S7A0
- A0A8I3SBH7
- A0A8I3SCG6
- ACTG2 (actin gamma 2, smooth muscle)
- ANK1 (ankyrin 1)
- ARHGEF5 (Rho guanine nucleotide exchange factor 5)
- AXIN1 (axin 1)
- CD34 (CD34 molecule)
- CD36 (CD36 molecule)
- CDC42
- CDH5 (cadherin 5)
- CHRNA2 (cholinergic receptor nicotinic alpha 2 subunit)
- CIB2 (calcium and integrin binding family member 2)
- CLDN12 (claudin 12)
- DBN1 (drebrin 1)
- EXOC2 (exocyst complex component 2)
- EXOC8 (exocyst complex component 8)
- EZR (ezrin)
- FERMT1 (FERM domain containing kindlin 1)
- FGA (fibrinogen alpha chain)
- FUT4 (fucosyltransferase 4)
- GMFG (glia maturation factor gamma)
- INHBB (inhibin subunit beta B)
- ITGA3 (integrin subunit alpha 3)
- LOC119866928
- LOC403934
- LYVE1 (lymphatic vessel endothelial hyaluronan receptor 1)
- MAGI1 (membrane associated guanylate kinase, WW and PDZ domain containing 1)
- MBP (myelin basic protein)
- MINDY1 (MINDY lysine 48 deubiquitinase 1)
- MINDY2 (MINDY lysine 48 deubiquitinase 2)
- MPP1 (MAGUK p55 scaffold protein 1)
- NHERF1 (NHERF family PDZ scaffold protein 1)
- NID1 (nidogen 1)
- NKD2 (NKD inhibitor of WNT signaling pathway 2)
- NOTCH1 (notch receptor 1)
- NOX4 (NADPH oxidase 4)
- ODAM (odontogenic, ameloblast associated)
- ORAI1 (ORAI calcium release-activated calcium modulator 1)
- PECAM1
- PLEKHH2 (pleckstrin homology, MyTH4 and FERM domain containing H2)
- PRKCE (protein kinase C epsilon)
- PTPRC (protein tyrosine phosphatase receptor type C)
- RAC3 (Rac family small GTPase 3)
- RDX (radixin)
- SLC12A2 (solute carrier family 12 member 2)
- SLC12A5 (solute carrier family 12 member 5)
- SLC24A3 (solute carrier family 24 member 3)
- SLC24A4 (solute carrier family 24 member 4)
- SLC2A13 (solute carrier family 2 member 13)
- SLC8A1 (solute carrier family 8 member A1)
- STK26 (serine/threonine kinase 26)
- SYNPO (synaptopodin)
- TACR1 (tachykinin receptor 1)
- TACR3 (tachykinin receptor 3)
- TSPAN18 (tetraspanin 18)
- TUBB3 (tubulin beta 3 class III)

Genes annotated directly: is active in, IEA (4):
- PLEC (plectin)
- CD2AP (CD2 associated protein)
- NPHS1 (NPHS1 adhesion molecule, nephrin)
- TOMM20 (translocase of outer mitochondrial membrane 20)

GO term: cell periphery
The broad region around and including the plasma membrane of a cell, encompassing the cell cortex (inside the cell), the plasma membrane, and any external encapsulating structures.
Identifier: GO:0071944
Parent terms: is a cellular anatomical structure
Child terms with annotated genes: plasma membrane (4898); cell cortex (225)
